# extracellular structure organization

Organism: Homo sapiens
Source: Harmonizome dataset GO Biological Process Annotations 2015
Set type: biological process

A process that is carried out at the cellular level which results in the assembly, arrangement of constituent parts, or disassembly of structures in the space external to the outermost structure of a cell. For cells without external protective or external encapsulating structures this refers to space outside of the plasma membrane, and also covers the host cell environment outside an intracellular parasite. (Gene Ontology, GO_0043062)

Genes (360):
A2M, ABI3BP, ACTN1, ADAM10, ADAM15, ADAM17, ADAM8, ADAM9, ADAMTS14, ADAMTS2, ADAMTS20, ADAMTS3, ADAMTS4, ADAMTS5, ADAMTSL4, AGRN, AGT, ANXA2, APBB1, APBB2, APLP1, APLP2, APP, ATP7A, ATXN1L,
B4GALT1, B4GALT7, BCAN, BCL3, BGN, BMP1, BMP10, BMP2, BMP4, BMP7, BSG, C6orf15, CAPG, CAPN1, CAPNS1, CASK, CASP3, CCDC80, CCN1, CD151, CD44, CD47, CDH1, CMA1, COL10A1,
COL11A1, COL11A2, COL12A1, COL13A1, COL14A1, COL15A1, COL16A1, COL17A1, COL18A1, COL19A1, COL1A1, COL1A2, COL20A1, COL21A1, COL22A1, COL23A1, COL24A1, COL25A1, COL26A1, COL27A1, COL28A1, COL2A1, COL3A1, COL4A1, COL4A2,
COL4A3, COL4A4, COL4A5, COL4A6, COL5A1, COL5A2, COL5A3, COL6A1, COL6A2, COL6A3, COL6A5, COL6A6, COL7A1, COL8A1, COL8A2, COL9A1, COL9A2, COL9A3, COLGALT1, COLGALT2, COMP, CRISPLD2, CRTAP, CSGALNACT1, CST3,
CTRB2, CTSB, CTSD, CTSG, CTSK, CTSL, CTSS, CTSV, CYP1B1, DAG1, DCN, DDR1, DDR2, DMD, DMP1, DPT, DSPP, DST, ECM2, EFEMP1, EFEMP2, EGFL6, EGFLAM, ELANE, ELF3,
ELN, EMILIN1, ERCC2, ERO1A, ERO1B, EXOC8, F11R, FBLN1, FBLN2, FBLN5, FBN1, FBN2, FGA, FGB, FGF2, FGG, FKBP1A, FLOT1, FMOD, FN1, FOXC1, FOXC2, FOXF1, FOXF2, FURIN,
GAS6, GDF5, GFAP, GFOD2, GPM6B, GREM1, GSN, HAPLN1, HAPLN2, HAS1, HAS2, HAS3, HPN, HSD17B12, HSPG2, IBSP, ICAM1, ICAM2, ICAM3, ICAM4, IHH, ILK, ITGA1, ITGA10, ITGA11,
ITGA2, ITGA2B, ITGA3, ITGA4, ITGA5, ITGA6, ITGA7, ITGA8, ITGA9, ITGAD, ITGAE, ITGAL, ITGAM, ITGAV, ITGAX, ITGB1, ITGB2, ITGB3, ITGB4, ITGB5, ITGB6, ITGB7, ITGB8, JAM2, JAM3,
KAZALD1, KDR, KIF9, KLK2, KLK4, KLK7, KLKB1, LAMA1, LAMA2, LAMA3, LAMA4, LAMA5, LAMB1, LAMB2, LAMB3, LAMC1, LAMC2, LAMC3, LCP1, LGALS3, LMX1B, LOX, LOXL1, LOXL2, LRP4,
LTBP1, LTBP3, LTBP4, LUM, MADCAM1, MATN1, MATN3, MATN4, MFAP1, MFAP2, MFAP3, MFAP4, MFAP5, MIA3, MKX, MMP1, MMP10, MMP11, MMP12, MMP13, MMP14, MMP15, MMP16, MMP19, MMP2,
MMP20, MMP3, MMP7, MMP8, MMP9, MPV17, MPZL3, MUSK, MYF5, MYH11, MYO1E, NCAM1, NCAN, NCSTN, NDNF, NF1, NFKB2, NID1, NID2, NOX1, NOXO1, NPHS1, NPNT, NR2E1, NRXN1,
NTN4, OLFML2A, P3H1, P3H2, P3H3, P4HA1, P4HB, PDGFA, PDGFB, PDGFRA, PECAM1, PLEC, PLG, PLOD1, PLOD2, PLOD3, POMT1, POSTN, PPIB, PRDX4, PRKCA, PRSS1, PRSS2, PSEN1, PTK2,
PTPRS, PXDN, RAMP2, RECK, RIC8A, SCX, SDC1, SDC2, SDC3, SDC4, SERAC1, SERPINB5, SERPINE1, SERPINF2, SERPINH1, SFRP2, SH3PXD2B, SMARCA4, SMOC1, SMOC2, SNCA, SOX9, SPARC, SPINK5, SPINT1,
SPOCK2, SPP1, SULF1, SULF2, TEX14, TFAP2A, TGFB1, TGFB2, TGFB3, TGFBI, TGFBR1, THBS1, THSD4, TIMP1, TIMP2, TLL1, TLL2, TMPRSS6, TNC, TNF, TNFRSF11B, TNR, TNXB, TPSAB1, TRAPPC4,
TTR, VCAM1, VCAN, VIT, VTN, VWA1, VWF, WASHC1, WNT3A, WT1

Link: http://amigo.geneontology.org/amigo/term/GO:0043062
